GSPT2 (G1 to S phase transition 2)
Homo sapiens, TFLink, small- and large-scale evidence

Targets (3352):
AANAT, AAR2, AARSD1, AASS, ABCA3, ABCA4, ABCA5, ABCB10, ABCC4, ABCC5, ABCD3, ABCF2, ABHD10, ABHD13, ABHD18, ABHD4, ABITRAM, ABRAXAS2, ABTB2, ACAD10, ACAD9, ACADSB, ACBD3, ACBD6, ACER2,
ACKR2, ACLY, ACOT13, ACP2, ACP6, ACTA2, ACTL8, ACTN4, ACTR2, ACVR1, ACVR1B, ACVR2A, ACYP1, ADAM17, ADAM9, ADAMTS15, ADAMTS17, ADAMTS20, ADAP2, ADAT2, ADCK1, ADD1, ADGB, ADHFE1, ADI1,
ADK, ADNP2, ADPRM, ADPRS, ADRA2A, ADSL, AFDN, AFF4, AFG1L, AFG2A, AGBL2, AGBL4, AGK, AGL, AGO2, AGO3, AGPAT5, AGPS, AHCYL1, AHCYL2, AHI1, AHSA1, AHSA2P, AIFM1, AIG1,
AIRIM, AJAP1, AK4, AK7, AKAP1, AKAP12, AKAP7, AKAP9, AKIRIN1, AKIRIN2, AKR1A1, AKR1D1, ALAD, ALCAM, ALDH18A1, ALDH5A1, ALDH6A1, ALDOA, ALG1, ALG11, ALG14, ALG2, ALG3, ALKBH1, ALKBH2,
ALKBH3, ALKBH8, ALX1, AMD1, AMER1, AMER2, AMN1, AMZ2, ANAPC2, ANAPC5, ANKDD1B, ANKFY1, ANKHD1, ANKHD1-EIF4EBP3, ANKMY2, ANKRA2, ANKRD11, ANKRD13C-DT, ANKRD17, ANKRD24, ANKRD28, ANKRD31, ANKRD33B, ANKRD49, ANKRD54,
ANKRD7, ANKS1A, ANKZF1, ANO6, ANP32E, AP1M1, AP1S2, AP3B1, AP3M2, AP4B1, AP5M1, AP5Z1, APAF1, APBA1, APBA3, APC, APCDD1, APIP, APLF, APOLD1, APOO, APOOL, APTX, AQP3, AQR,
ARAP3, ARB2A, AREG, ARF1, ARFGEF3, ARG2, ARHGAP12, ARHGAP21, ARHGAP24, ARHGAP26, ARHGAP28, ARHGEF11, ARHGEF12, ARHGEF37, ARID2, ARL13B, ARL2, ARL2-SNX15, ARL3, ARL4A, ARL6, ARL6IP1, ARL8B, ARMC2, ARMC6,
ARMCX6, ARMH3, ARMH4, ARNT2, ARPC1A, ARPC5, ARV1, ASAP1, ASAP2, ASB7, ASCC3, ASDURF, ASH1L, ASH2L, ASNSD1, ASPH, ASXL1, ATAD2, ATAD2B, ATAD3A, ATAD3B, ATAD5, ATF7-NPFF, ATG10, ATG12,
ATG16L2, ATG5, ATIC, ATL1, ATL3, ATOH1, ATP10D, ATP13A4, ATP2A2, ATP5MK, ATP5PB, ATP5PD, ATP6AP1, ATP6AP1L, ATP6V1A, ATP6V1C1, ATP6V1D, ATP6V1G1, ATP8A1, ATP8B3, ATP8B4, ATP9A, ATPSCKMT, ATR, ATRIP,
ATRN, ATRNL1, ATRX, ATXN7L3B, AVPI1, AVPR1B, AZI2, B3GALNT2, B3GLCT, BACE1, BACH2, BAD, BAMBI, BAX, BAZ1B, BBOF1, BBS1, BBS10, BBS12, BBS4, BBS7, BCAP29, BCAR3, BCAS3, BCCIP,
BCKDHA, BCL2L1, BCL2L13, BCLAF1, BECN1, BET1, BFSP1, BICD1, BIRC2, BIRC6, BIVM, BIVM-ERCC5, BKGD, BLCAP, BLM, BLOC1S1, BLOC1S4, BLOC1S5-TXNDC5, BLTP1, BLVRB, BMAL2, BMP2K, BMPER, BMPR1A, BMS1,
BOD1, BOD1L1, BOLA1, BORA, BORCS7-ASMT, BPGM, BPTF, BRAP, BRI3, BRINP2, BRINP3, BRIP1, BRK1, BSND, BST1, BTAF1, BTBD1, BTBD8, BTD, BTF3, BTF3L4, BTG1, BUB1B, BUD13, BUD31,
BZW2, C10orf143, C11orf68, C11orf71, C12orf60, C14orf119, C15orf40, C15orf61, C16orf46, C17orf75, C18orf32, C18orf54, C19orf38, C19orf44, C19orf47, C1GALT1C1L, C1orf141, C1orf53, C1orf54, C1orf74, C1QTNF2, C21orf91, C22orf23, C22orf46P, C2CD2,
C2CD4A, C2CD5, C2orf15, C2orf42, C2orf69, C2orf81, C3orf52, C3orf70, C3orf85, C4orf33, C4orf46, C5orf63, C6orf120, C7orf25, C8orf44, C8orf88, C9, C9orf43, CA2, CA8, CAB39L, CABP1, CABYR, CACHD1, CACNA1S,
CACNA2D1, CACNB2, CACNG2, CACTIN, CAD, CADPS2, CAGE1, CALCOCO1, CALM1, CALM2, CALM3, CALN1, CALR3, CALU, CAMK1, CAMKMT, CAMSAP2, CAMTA1, CAMTA2, CANT1, CANX, CAP1, CAPG, CAPN12, CAPN5,
CAPN7, CAPRIN2, CAPS2, CAPZA1, CARMIL1, CARNMT1, CASC3, CASK, CASP7, CASP9, CAT, CATSPER3, CATSPERD, CAV1, CBLL1, CBR1, CBR3, CBX3, CBX6, CBY1, CC2D2B, CCDC107, CCDC110, CCDC117, CCDC121,
CCDC122, CCDC126, CCDC137, CCDC138, CCDC148, CCDC160, CCDC18, CCDC181, CCDC186, CCDC191, CCDC28A-AS1, CCDC30, CCDC38, CCDC43, CCDC59, CCDC6, CCDC66, CCDC7, CCDC82, CCDC83, CCDC87, CCKBR, CCL26, CCN3, CCNA2,
CCNG1, CCNI, CCNI2, CCNJ, CCNT1, CCNT2, CCP110, CCR8, CCRL2, CCS, CCSER2, CCT4, CCT6A, CCT8, CD274, CD2AP, CD300H, CD300LB, CD300LD, CD55, CDADC1, CDC123, CDC23, CDC25A, CDC25C,
CDC26, CDC40, CDC42, CDC42BPB, CDC42SE1, CDC50A, CDC73, CDCA2, CDCA3, CDCA7L, CDH20, CDK5RAP2, CDKL3, CDKN2A, CDKN2AIP, CDKN2C, CDO1, CDPF1, CDS2, CEACAM5, CEACAM7, CEBPG, CEBPZ, CELF6, CELSR3,
CENATAC, CENPK, CENPO, CENPQ, CENPU, CENPV, CENPW, CEP112, CEP120, CEP135, CEP15, CEP162, CEP19, CEP295, CEP350, CEP43, CEP55, CEP57L1, CEP76, CEP83, CEP95, CETN3, CFAP184, CFAP20, CFAP210,
CFAP221, CFAP263, CFAP298-TCP10L, CFAP410, CFAP43, CFAP52, CFAP54, CFAP57, CFAP58, CFAP96, CFAP97, CFDP1, CGRRF1, CHAC2, CHCHD1, CHCHD4, CHCT1, CHD1, CHD8, CHD9, CHEK2, CHFR, CHKA, CHMP2B, CHMP4C,
CHMP5, CHN1, CHORDC1, CHRDL1, CHSY1, CHSY3, CHUK, CHURC1, CHURC1-FNTB, CIART, CIMAP3, CIP2A, CIRBP, CIRSR, CITED2, CKAP2, CKMT2, CKS2, CLCC1, CLCN2, CLCN3, CLCN6, CLDN1, CLDN16, CLEC17A,
CLHC1, CLIC4, CLIP2, CLNS1A, CLP1, CLPX, CLSPN, CLSTN2, CLTA, CLTC, CLTCL1, CLUL1, CLVS2, CMC1, CMC4, CMSS1, CNBD2, CNGA1, CNIH1, CNIH4, CNNM2, CNOT6L, CNOT7, CNOT9, CNPY2,
CNR1, CNTLN, CNTN1, CNTN5, COA1, COA5, COA6, COG2, COG4, COG7, COG8, COL13A1, COL25A1, COL4A4, COL4A5, COL8A1, COMMD1, COMMD10, COMMD2, COMMD3-BMI1, COMMD6, COMT, COPA, COPB2, COPS7B,
COQ10A, COQ10B, COQ5, CORO1C, CORO2B, COX11, COX15, COX18, COX20, COX5A, COX5B, COX7A2L, CPAP, CPD, CPED1, CPLANE2, CPQ, CPSF2, CPSF3, CPSF6, CPSF7, CRACD, CRBN, CREBBP, CREG2,
CRELD1, CREM, CRKL, CRLS1, CRPPA, CRTC3, CRYBG1, CRYL1, CRYZ, CSE1L, CSGALNACT1, CSGALNACT2, CSNK1A1, CSNK1D, CSPG4, CSTF2, CT62, CTBS, CTDNEP1, CTDSPL, CTDSPL2, CTH, CTNNBL1, CTNS, CTR9,
CTSC, CTU1, CTXN2, CTXND1, CUL2, CUL9, CXorf38, CYB561D1, CYB5R4, CYB5R5, CYCS, CYP1A1, CYP2E1, CYP2R1, CYP39A1, CYP4V2, CYTH3, DAB1, DACH2, DAD1, DAGLA, DAO, DARS2, DBF4, DBT,
DCAF6, DCAF8, DCAKD, DCDC2, DCDC2C, DCLRE1A, DCLRE1B, DCP1A, DCP1B, DCPH1, DCTN3, DCTN4, DCTN5, DCTPP1, DCUN1D3, DCUN1D5, DDIT4, DDIT4L, DDX18, DDX19A, DDX19B, DDX3X, DDX42, DDX54, DDX55,
DELE1, DEMA1, DENND1B, DENND2B, DENND2C, DENND4A, DENND5A, DENND6A, DENND6B, DENR, DEPDC1B, DEPDC4, DEPDC7, DERL2, DHDDS, DHDH, DHRS7C, DHX34, DHX35, DHX36, DHX40, DIAPH3, DIMT1, DIP2A, DIRAS2,
DIS3, DKK1, DLAT, DLEU1, DLG2, DLL3, DLST, DLX4, DLX6, DMAC2L, DMGDH, DMRTA1, DMTF1, DMXL2, DNAH11, DNAH14, DNAH6, DNAH7, DNAI1, DNAI3, DNAI4, DNAI7, DNAJA1, DNAJB11, DNAJB4,
DNAJB9, DNAJC11, DNAJC16, DNAJC24, DNAJC25, DNAJC25-GNG10, DNAJC3, DNAJC30, DNAJC8, DNASE1, DNM1, DNM1L, DNM3, DNTTIP1, DOCK3, DOCK4, DOCK7, DOLK, DONSON, DOP1A, DOP1B, DPH3, DPH6, DPM1, DPP8,
DPY19L3, DPY19L4, DPY30, DPYSL3, DR1, DRAM1, DRAM2, DRC1, DRC10, DRC9, DRD1, DRG1, DRG2, DROSHA, DSCC1, DSE, DSG2, DSN1, DST, DSTN, DTD1, DTL, DTNB, DTWD2, DTX3L,
DUS1L, DUSP1, DUSP10, DUSP12, DUSP18, DUSP23, DUSP6, DVL2, DYNC1LI1, DYNC1LI2, DYNC2I1, DYNC2LI1, DYNLL1, DYNLT1, DYRK3, DYRK4, DZANK1, DZIP3, E2F7, E2F8, E4F1, EAF1, ECE2, ECHDC2, ECI2,
ECSIT, EDA, EDARADD, EDC3, EDEM1, EDEM2, EDRF1, EEA1, EEF1AKMT2, EEF1AKMT4, EEF1AKMT4-ECE2, EEF2K, EEFSEC, EFCAB11, EFCAB14, EFCAB6, EFCAB7, EFHB, EFL1, EFTUD2, EHHADH, EI24, EID2B, EIF1, EIF1B,
EIF2A, EIF2AK3, EIF2B1, EIF2B2, EIF2B3, EIF2B4, EIF2B5, EIF2S2, EIF3D, EIF3K, EIF4A3, EIF4ENIF1, EIF4G2, EIF4G3, EIF4H, EIF5, EIF5A2, EIF5B, EIPR1, ELAPOR1, ELAVL2, ELK4, ELMOD2, ELN, ELOA,
ELOVL2, ELP1, ELP2, ELP4, ELP6, EMC1, EMC4, EMC6, EME1, EML4, ENAH, ENC1, ENDOV, ENOPH1, ENOSF1, ENPP3, ENPP4, ENSA, ENTPD4, ENTPD7, ENY2, EOGT, EPB41L4A, EPC2, EPHA3,
EPHA6, EPHX4, EPM2AIP1, EPS8, ERBB4, ERBIN, ERC1, ERCC4, ERCC6L, ERCC8, ERG28, ERI2, ERICH6, ERLEC1, ERMAP, ERMN, ERMP1, ERP44, ERRFI1, ESF1, ESYT1, ETF1, ETFA, ETFRF1, ETNK1,
ETNPPL, ETV1, ETV3, EVA1C, EXD1, EXD2, EXO1, EXO5, EXOC2, EXOC6B, EXOC8, EXOG, EXOSC1, EXT1, EXTL2, F2, F8, FAABTP, FAAH, FADS2, FAF1, FAIM, FAM114A2, FAM117A, FAM133B,
FAM149B1, FAM161B, FAM163A, FAM187A, FAM193A, FAM204A, FAM228B, FAM229B, FAM234A, FAM237B, FAM24B, FAM43B, FAM47E, FAM53C, FAM89A, FAM8A1, FANCA, FANCB, FANCI, FANCL, FAR1, FARP2, FASTKD1, FASTKD4, FBH1,
FBXL12, FBXL17, FBXL3, FBXO10, FBXO22, FBXO28, FBXO30, FBXO36, FBXO4, FBXO42, FBXO45, FBXW11, FBXW2, FBXW4, FBXW7, FBXW8, FBXW9, FCHO2, FDX2, FEM1A, FEM1B, FGD6, FGF18, FGFR1OP2, FHIT,
FIG4, FIGN, FIMP1, FITM2, FKBP14, FKBP15, FKTN, FLCN, FLT1, FMN1, FMO5, FNDC1, FNIP1, FOXJ2, FOXM1, FRA10AC1, FRZB, FSAF1, FSIP1, FSIP2, FSTL5, FTCDNL1, FTL, FTMT, FUBP1,
FUCA2, FUS, FUZ, FZD4, GABPB1, GABPB2, GADD45GIP1, GAK, GALK2, GALNS, GALNT1, GALNT10, GALNT11, GALNT13, GALNT4, GALT, GAN, GANC, GAPVD1, GARNL3, GARS1, GAS2, GAS2L3, GATAD1, GATC,
GCA, GCLM, GCN1, GDAP1, GDAP2, GDE1, GDF5, GDF9, GDPD1, GEMIN5, GEMIN6, GEMIN7, GEMIN8, GFPT1, GFY, GGCT, GGCX, GGH, GGPS1, GID8, GIN1, GIPC2, GIT2, GK, GK2,
GK5, GLB1L, GLCCI1, GLCE, GLIPR1L2, GLIS1, GLIS3, GLMN, GLO1, GLRA1, GLRX3, GLS, GLT8D1, GLUD1, GLYR1, GMCL1, GMNN, GNAI3, GNG10, GNG11, GNG5, GNPAT, GNPDA2, GOLGA4, GOLGA5,
GOLPH3, GOPC, GOSR1, GOSR2, GOT2, GPA33, GPAT3, GPATCH1, GPATCH8, GPC2, GPM6B, GPN3, GPR101, GPR108, GPR137C, GPR158, GPR160, GPR37, GPR39, GPR63, GPX1, GRB2, GREB1, GRHL3, GRIK4,
GRK3, GRK4, GSK3B, GSPT1, GSPT2, GSTA4, GSTCD, GSTZ1, GTF2A1, GTF2H1, GTF2H3, GTF2H5, GTF3C1, GTF3C3, GTF3C4, GTF3C6, GTPBP4, GTSE1, GUCA2A, GUCD1, GUCY1B1, GXYLT1, H1-4, H2AC12, H2AC20,
H2AC25, H2BC12, H2BC4, H2BC5, H2BW1, H3-3A, H4C1, H6PD, HABP4, HACE1, HADH, HADHA, HAND1, HAP1, HAPLN1, HARS2, HAT1, HAUS5, HCFC1R1, HCK, HDAC4, HDAC9, HDGF, HEATR1, HEATR5A,
HEATR6, HEBP2, HECTD1, HELB, HEMK2, HERC5, HERPUD1, HES1, HEYL, HFM1, HIF1A, HIGD1A, HIGD1C, HIGD2A, HIGD2B, HILPDA, HINT3, HIP1, HIPK2, HIRA, HLCS, HLTF, HM13, HMBS, HMCN1,
HMG20A, HMGA2, HMGB1, HMGCLL1, HMGN1, HMGN2, HMMR, HNRNPA0, HNRNPA1, HNRNPAB, HNRNPC, HNRNPD, HNRNPH2, HNRNPK, HOMER1, HOMER2, HOMEZ, HOOK1, HOXA1, HOXA4, HOXD1, HPS4, HPS5, HROB, HS1BP3,
HS2ST1, HS6ST3, HSDL1, HSDL2, HSF2BP, HSP90AA1, HSP90AB1, HSP90B1, HSPA4, HSPA9, HSPB8, HSPE1, HSPE1-MOB4, HTATIP2, HTD2, HTR1E, HTR7, HTRA2, HUNK, HUS1B, HYCC1, IAH1, IARS1, IBTK, ICAM1,
ICE2, IDE, IDH1, IDH3B, IDI1, IFI35, IFNGR1, IFT38, IFT52, IFT56, IFT70A, IFT70B, IFT74, IFT80, IGBP1, IGF2BP1, IGFL4, IGKC, IGLV1-47, IGLV4-69, IGSF11, IGSF6, IKBKB, IKZF5, IL12B,
IL1RAP, IL23A, IL36R, IL4I1, IL5, IL5RA, IL9, ILDR2, ILF3, IMMP1L, IMPDH2, INAFM2, INCA1, ING2, INKA1, INPP4A, INPP5F, INSIG2, INSRR, INTS13, INTS14, INTS2, INTS7, INTU, INVS,
IP6K1, IPO11, IPO13, IPO4, IQCH, IRAK2, IRF2BP2, IRF6, IRGQ, ISCU, ISG20L2, ISM1, ISOC1, ITGA4, ITGA6, ITGA7, ITGB3BP, ITM2B, ITPR1, ITPRIPL2, ITSN1, IZUMO2, JAM3, JKAMP, JMJD6,
JRKL, JTB, KANTR, KAT14, KATNB1, KATNIP, KBTBD4, KCMF1, KCNC3, KCND3, KCNH1, KCNH8, KCNJ10, KCNMB4, KCNQ5, KCNV1, KCTD10, KCTD16, KCTD19, KCTD5, KCTD6, KCTD7, KCTD9, KDM2A, KDM4D,
KDM5A, KDM5B, KDM8, KHDC4, KHDRBS1, KIAA0319, KIAA0586, KIAA0825, KIAA1143, KIAA1191, KIAA1210, KIAA1586, KIAA1671, KIAA1958, KICS2, KIF11, KIF15, KIF16B, KIF18A, KIF18B, KIF1B, KIF20B, KIF21A, KIF22, KIF23,
KIF25, KIF27, KIF3A, KIF6, KIZ, KLF11, KLF6, KLHDC1, KLHDC4, KLHL23, KLHL24, KLHL32, KLHL36, KLHL7, KLRG1, KMT2A, KMT2D, KPNA1, KPNA4, KPNA5, KPNA6, KPNB1, KPTN, KRABD4, KRCC1,
KRT6A, KSR2, KTI12, KYAT3, L3HYPDH, LACTB2, LAMP1, LAMTOR1, LAMTOR2, LARP6, LARS1, LAS1L, LATS1, LBHD1, LCA5, LCA5L, LCE1F, LDAH, LGR5, LHFPL3, LIAS, LIG4, LIMA1, LIMS1, LIN52,
LIN7C, LINC02898, LIPA, LIPT1, LMBRD2, LMTK2, LNPEP, LNX1, LOC101059915, LONP1, LONP2, LPAR3, LPCAT2, LPCAT3, LPP, LPXN, LRCH3, LRIF1, LRIG2, LRIG3, LRP11, LRP12, LRP3, LRP6, LRR1,
LRRC1, LRRC23, LRRC28, LRRC34, LRRC36, LRRC40, LRRC42, LRRC47, LRRC58, LRRC59, LRRC63, LRRC71, LRRC74B, LRRC8B, LRRC8D, LRRIQ3, LRSAM1, LRTOMT, LSM11, LSM3, LTAP1, LTBP1, LTN1, LTV1, LUC7L3,
LURAP1, LUZP2, LUZP4, LYAR, LYN, LYPD5, LYRM2, LYRM4, LYSMD3, LZIC, M6PR, MAB21L2, MACO1, MACROD2, MAGEE1, MAGOH, MAGOHB, MAK, MAN1A1, MAN1A2, MAN1B1, MAN2C1, MANBA, MANBAL, MANF,
MAP1LC3B, MAP2, MAP2K1, MAP2K2, MAP2K5, MAP3K1, MAP3K13, MAP3K5, MAP4K1, MAP4K3, MAP4K5, MAP6D1, MAP7, MAP7D2, MAPK1, MAPK1IP1L, MAPK8IP3, MAPKAPK5, MAPRE3, MARCHF3, MARCHF6, MARK3, MARK4, MARVELD3, MAT2A,
MATR3, MAZ, MBD4, MBD6, MBOAT2, MCAT, MCEE, MCF2L2, MCM3AP, MCM8, MCMBP, MCOLN1, MCOLN2, MCOLN3, MCTP1, MCTP2, MCUB, MDM4, MDN1, MEAF6, MECP2, MED11, MED12L, MED13, MED15,
MED23, MED29, MED30, MED31, MED4, MED8, MEDAG, MEGF10, MEGF9, MEIG1, MELK, MEMO1, MERTK, MESD, MET, METAP1, METTL15, METTL18, METTL21A, METTL22, METTL23, METTL25, METTL5, MFAP3, MGME1,
MIA3, MICOS10-NBL1, MICU1, MIER2, MIMS1, MINDY1, MINDY3, MINPP1, MIOS, MIP, MIR1915HG, MIS18BP1, MISFA, MISO1, MITD1, MIX23, MKRN2, MKS1, MLF1, MLH1, MMADHC, MMS22L, MMUT, MNAT1, MOB3A,
MOCS3, MOGAT1, MORC1, MORC2, MORF4L1, MORN2, MORN4, MOSPD2, MOXD1, MPC1L, MPHOSPH10, MPI, MPLKIP, MPND, MRE11, MRM3, MRPL14, MRPL15, MRPL16, MRPL17, MRPL19, MRPL20, MRPL27, MRPL30, MRPL32,
MRPL33, MRPL34, MRPL39, MRPL40, MRPL44, MRPL46, MRPL47, MRPL49, MRPL50, MRPL54, MRPL55, MRPL57, MRPL58, MRPL9, MRPS11, MRPS14, MRPS15, MRPS17, MRPS23, MRPS25, MRPS27, MRPS31, MRPS33, MRPS6, MRPS9,
MRS2, MRTO4, MSH3, MSH4, MSMO1, MSRB3, MT1X, MTA3, MTARC2, MTERF1, MTERF3, MTERF4, MTF2, MTG2, MTHFS, MTHFSD, MTIF2, MTMR7, MTOR, MTREX, MTRF1L, MTRFR, MTRNR2L12, MTRNR2L8, MTRR,
MTSS1, MTTP, MTX2, MUC1, MUL1, MVB12A, MVK, MYCBP2, MYCL, MYCN, MYD88, MYL11, MYL12B, MYLIP, MYO3A, MYO6, MYOC, MYPOP, MZT1, NAA15, NAA16, NAA38, NAA50, NAB2, NACC1,
NADK2, NAE1, NAF1, NAGA, NAGLU, NANS, NASP, NAT10, NAXD, NBPF1, NCAPG, NCAPH, NCBP2, NCBP3, NCDN, NCKAP1, NCKAP5L, NCOA3, NCOA4, NCOA5, NCOA7, NCSTN, NDFIP1, NDFIP2, NDOR1,
NDUFA10, NDUFA12, NDUFA2, NDUFAB1, NDUFAF1, NDUFAF4, NDUFAF5, NDUFB3, NDUFB6, NDUFC2-KCTD14, NDUFS7, NDUFV3, NECAP2, NECTIN1, NEDD1, NEGR1, NEK10, NEK11, NEK2, NEK9, NEMP1, NEMP2, NEURL3, NEUROG1, NFE2L2,
NFE2L3, NFIX, NFKBIZ, NFS1, NGLY1, NHLRC1, NIBAN1, NID2, NIPAL1, NIPAL3, NIPBL, NIPSNAP2, NIPSNAP3A, NIT1, NKAIN2, NKRF, NKTR, NKX3-1, NLGN1, NLGN2, NLN, NME1, NME2, NME6, NME9,
NMNAT1, NOB1, NOC3L, NOCT, NOD1, NOG, NOL11, NOL7, NOL8, NOP10, NOP14, NOP53, NOSIP, NPAS2, NPHP1, NPHP3, NPL, NPRL2, NPRL3, NR2C2, NR2E3, NRG2, NRG4, NRP1, NSA2,
NSDHL, NSG2, NSL1, NSMCE1, NSMCE2, NSMCE4A, NSUN3, NT5C3A, NT5DC1, NT5DC3, NTPCR, NUB1, NUCB2, NUDC, NUDCD1, NUDCD2, NUDCD3, NUDT11, NUDT19, NUDT3, NUDT5, NUDT9, NUFIP2, NUP133, NUP153,
NUP188, NUP214, NUP37, NUP43, NUP50, NUP54, NUP62, NUP85, NUP88, NUS1, NUSAP1, NUTM1, NVL, NXPE3, NXT1, OAT, OBI1, ODAD2, ODAD4, ODF1, ODF2L, ODR4, OGDH, OIP5, OLFM3,
OLFML2B, OLFML3, OMA1, OOEP, OPA1, OR51D1, ORC1, ORC2, ORC3, ORC5, ORMDL1, OSBPL11, OSBPL6, OSBPL8, OSCP1, OSMR, OSTF1, OTUD7B, OTULIN, OXNAD1, OXSR1, PAAF1, PAAT, PABIR1, PABPC1L,
PACS1, PACS2, PAF1, PAFAH1B1, PAK1IP1, PALB2, PALM2AKAP2, PALMD, PALS2, PAN3, PANK3, PAOX, PAQR9, PARD3B, PARK7, PARL, PARP1, PARP11, PARP2, PARP4, PARP9, PARPBP, PARS2, PATJ, PAXIP1,
PBRM1, PBX3, PCBD2, PCCA, PCDH9, PCDHGC4, PCED1A, PCID2, PCLAF, PCLO, PCM1, PCMTD1, PCNA, PCNP, PCNX2, PCNX4, PCOLCE2, PCSK5, PDCD10, PDCD11, PDCD2L, PDCD6, PDE12, PDE1B, PDE3B,
PDE4A, PDE6D, PDE7B, PDF, PDIA3, PDIK1L, PDK4, PDPN, PDS5A, PDSS1, PDSS2, PDZD8, PEF1, PELP1, PEMT, PEPD, PERP, PET117, PEX11A, PEX11B, PEX12, PEX14, PEX3, PEX39, PFN4,
PGAM1, PGAP4, PGBD1, PGBD4, PGGT1B, PGS1, PHACTR4, PHAF1, PHF3, PHF6, PHGDH, PHKB, PHKG2, PHOSPHO1, PHOSPHO2, PHTF1, PHYHIPL, PI4K2B, PIAS1, PIBF1, PID1, PIERCE2, PIGB, PIGBOS1, PIGG,
PIGK, PIGP, PIGY, PIH1D2, PIK3R3, PIKFYVE, PINLYP, PIP4K2A, PIR, PITPNC1, PITRM1, PKDCC, PKIB, PKIG, PKP2, PLA2G4C, PLAG1, PLBD2, PLCL1, PLD3, PLD5, PLEKHA6, PLGRKT, PLK2, PLPP1,
PLPP3, PLPP4, PLPPR5, PLS1, PM20D2, PMEL, PMF1, PMS2, PNMA1, PNMA8A, PNPLA8, PNPT1, POC1B, POGK, POGLUT2, POLA1, POLA2, POLD3, POLE2, POLE3, POLE4, POLG, POLG2, POLH, POLK,
POLL, POLN, POLR1A, POLR1F, POLR2C, POLR2D, POLR2E, POLR3A, POLR3C, POLR3E, POM121L2, POMK, POMP, POMT2, PON3, POP1, POP5, POP7, POU6F2, PPAT, PPCS, PPFIA1, PPFIA2, PPIC, PPID,
PPIG, PPIH, PPIL2, PPIL4, PPM1D, PPM1E, PPM1G, PPM1L, PPME1, PPOX, PPP1R12A, PPP1R3C, PPP1R3D, PPP1R8, PPP2CA, PPP2R3C, PPP2R5C, PPP2R5E, PPP3CC, PPP4R2, PPP4R3A, PPP6R1, PPP6R3, PPWD1, PRB2,
PRDM1, PRDM10, PRDM8, PRELID1, PRELID2, PRELID3B, PREPL, PRICKLE1, PRIMPOL, PRKAB2, PRKACB, PRKAR1A, PRKCA, PRKCE, PRKCH, PRKD3, PRKN, PRKRA, PRMT3, PRMT5, PRMT7, PRMT9, PROKR1, PROSER1, PRPF18,
PRPF19, PRPF38A, PRPF39, PRPF40B, PRR11, PRR12, PRR14, PRR14L, PRR16, PRR19, PRR23B, PRR7, PRRC2B, PRRC2C, PRSS38, PRUNE2, PRXL2C, PSAT1, PSMA1, PSMA2, PSMA4, PSMA5, PSMB1, PSMB4, PSMC1,
PSMC4, PSMC5, PSMD1, PSMD12, PSMD3, PSMD4, PSMD8, PSMG1, PSPH, PSRC1, PSTK, PTCD2, PTCD3, PTDSS1, PTEN, PTGER2, PTGER3, PTGES, PTGES3L, PTGS2, PTP4A2, PTPDC1, PTPN1, PTPN12, PTPN13,
PTPN4, PTPRO, PTRH2, PTRHD1, PTS, PTTG1, PUDP, PURB, PUS7L, PXK, PXN, PXT1, PYURF, QDPR, QKI, QPCT, QRFPR, QTRT1, R3HCC1L, RAB10, RAB11A, RAB11FIP2, RAB11FIP5, RAB18, RAB23,
RAB27A, RAB29, RAB2A, RAB2B, RAB35, RAB39B, RAB3GAP2, RAB4A, RAB5A, RAB5IF, RAB8A, RABGGTB, RABIF, RABL3, RAD21L1, RAD23B, RAD51AP1, RAD51C, RAD52, RAD54L, RAD9A, RAET1E, RAF1, RAG1, RALA,
RALGAPA2, RALGAPB, RALYL, RAMAC, RANBP10, RANBP2, RANGAP1, RAP1B, RAP1GDS1, RAP2A, RARA, RARS1, RARS2, RASAL2, RASGRF1, RASGRF2, RASL10B, RASL11B, RAVER2, RB1, RBBP4, RBBP5, RBBP9, RBL1, RBM11,
RBM12B, RBM19, RBM20, RBM23, RBM25, RBM26, RBM27, RBM28, RBM3, RBM39, RBM42, RBM45, RBM5, RBM6, RBMXL1, RBP5, RBPMS, RBSN, RBX1, RC3H1, RCBTB1, RDH10, RDH14, RDX, REC114,
RECQL, REL, RELCH, RELL2, REPS2, RERE, REV3L, REXO5, RFC1, RFLNA, RFLNB, RFPL3, RFT1, RFX1, RFX3, RGL1, RGS2, RGS5, RGS7, RHBDL2, RHCE, RHEBL1, RHOB, RHOC, RHOG,
RHOXF1, RHPN2, RIBC1, RICTOR, RIF1, RIMKLA, RIMS4, RIOK1, RIOK2, RIT1, RLF, RMDN1, RMI1, RMND1, RNF11, RNF115, RNF126, RNF130, RNF144B, RNF149, RNF17, RNF182, RNF187, RNF20, RNF217,
RNF225, RNF32, RNF34, RNF43, RNFT1, RNMT, RO60, ROPN1L, ROR1, RPA2, RPAP1, RPAP2, RPF2, RPGR, RPGRIP1L, RPIA, RPL12, RPL15, RPL24, RPL32, RPL36AL, RPL37, RPL6, RPL9, RPLP0,
RPN1, RPP14, RPP38, RPRD2, RPS12, RPS14, RPS15A, RPS16, RPS19, RPS24, RPS27, RPS29, RPS4X, RPS6KA5, RPS6KB1, RPTOR, RRAGA, RRAGC, RREB1, RRM1, RRM2B, RRP12, RRP15, RRP1B, RSBN1L,
RSL1D1, RSPH14, RSPH3, RSRP1, RTCA, RTCB, RTEL1-TNFRSF6B, RTF2, RTL8B, RTL8C, RTTN, RUBCN, RUFY2, RUSC2, RWDD1, RWDD2A, RWDD3, RXYLT1, RYK, S100A11, S100A2, S100B, S1PR1, S1PR4, SAAL1,
SACK1B, SACK1D, SACS, SAE1, SAMD4A, SAMD5, SAMHD1, SAMM50, SAP130, SAP18, SAR1A, SAR1B, SASS6, SAT1, SAV1, SAXO1, SAXO2, SCAF4, SCAMP1, SCAMP2, SCAMP5, SCG2, SCGB1D2, SCGB2B2, SCLY,
SCMH1, SCML2, SCN7A, SCNN1G, SDAD1, SDE2, SDHAF1, SDHC, SDHD, SDK1, SEC22A, SEC22B, SEC23B, SEC23IP, SEC24A, SEC24B, SEC24C, SEC61B, SEC62, SECISBP2, SEL1L, SELENOF, SEMA3D, SEMA6A, SEPTIN7,
SERAC1, SERBP1, SERGEF, SERINC3, SERP1, SERPINE2, SERPINI1, SERTAD2, SESN1, SESN2, SETD5, SETD9, SETDB2, SETMAR, SEZ6L2, SF3A1, SF3A2, SF3B1, SF3B5, SFR1, SFSWAP, SFT2D1, SFTPA1, SFTPA2, SFXN4,
SGCA, SGCB, SGK3, SGMS2, SGO1, SGSM2, SGSM3, SH2D3A, SH2D6, SH2D7, SH3BGR, SH3BGRL2, SH3D19, SH3GL3, SH3GLB1, SH3KBP1, SH3RF2, SH3RF3, SHC2, SHF, SHISA2, SHISA3, SHLD3, SHMT1, SHOC2,
SHOX2, SHPRH, SIGLEC6, SIK2, SIK3, SIKE1, SIPA1L2, SIRT5, SKA2, SKA3, SKIC3, SKOR2, SLC10A2, SLC10A7, SLC12A1, SLC12A2, SLC15A4, SLC16A10, SLC17A5, SLC17A7, SLC18B1, SLC19A2, SLC22A11, SLC22A15, SLC22A23,
SLC22A4, SLC22A5, SLC24A1, SLC24A2, SLC25A12, SLC25A14, SLC25A16, SLC25A20, SLC25A25, SLC25A27, SLC25A28, SLC25A32, SLC25A36, SLC25A4, SLC25A40, SLC25A51, SLC25A53, SLC2A2, SLC30A6, SLC30A7, SLC31A1, SLC33A1, SLC35A4, SLC35A5, SLC35B3,
SLC35B4, SLC35D1, SLC35E3, SLC35F2, SLC35F3, SLC35G1, SLC36A4, SLC38A10, SLC38A6, SLC39A6, SLC39A9, SLC3A2, SLC41A2, SLC44A1, SLC44A3, SLC46A3, SLC5A3, SLC60A2, SLC67A2, SLC6A1, SLC6A6, SLC71A1, SLC7A5, SLC7A6OS, SLC7A7,
SLC9A7, SLCO3A1, SLCO4C1, SLF2, SLFN11, SLFN13, SLIRP, SLIRP-OT1, SLIT2, SLITRK5, SLU7, SLX4IP, SLX9, SMAD6, SMARCA1, SMARCA4, SMARCAL1, SMARCC1, SMARCC2, SMC2, SMC5, SMCHD1, SMG9, SMIM12, SMIM13,
SMIM14, SMIM15, SMIM26, SMIM8, SMOC2, SMU1, SMYD5, SNAP23, SNAP25, SNAPC1, SNAPC3, SNAPC4, SNAPC5, SND1, SNF8, SNRNP200, SNRPB, SNRPB2, SNRPD2, SNRPD3, SNRPE, SNX11, SNX13, SNX14, SNX15,
SNX17, SNX19, SNX3, SNX6, SNX7, SOAT1, SOCS4, SOD1, SON, SORCS3, SORL1, SOS1, SOWAHD, SP7, SPA17, SPACA1, SPACA5, SPAG16, SPAG7, SPAST, SPATA1, SPATA16, SPATA17, SPATA2, SPATA6,
SPATS2, SPCS2, SPG11, SPG7, SPIN1, SPIRE2, SPOCD1, SPON1, SPPL3, SPRED1, SPRY2, SPTBN4, SRD5A1, SRD5A3, SRGAP1, SRGAP3, SRP68, SRP9, SRRD, SRRM4, SRRM5, SRRT, SRSF1, SRSF11, SRSF2,
SRSF4, SRSF6, SRSF7, SRSF9, SSB, SSBP2, SSH2, SSR3, SSU72, ST13, ST3GAL2, STAB2, STAG1, STAM, STAM2, STAMBP, STAP2, STARD3NL, STARD5, STARD7, STAT3, STAT4, STIP1, STK10, STK11IP,
STK16, STK26, STK32A, STK32B, STK33, STK36, STK40, STMN3, STMND1, STMP1, STOM, STOX2, STRBP, STRIP2, STT3B, STX11, STX16, STX16-NPEPL1, STX4, STXBP3, STXBP4, STXBP5, STXBP6, STYK1, STYX,
SUCLA2, SUDS3, SUGCT, SULT1C4, SULT6B1, SUMF1, SUMO4, SUOX, SUPT5H, SUPT6H, SUPT7L, SUPV3L1, SURF6, SUSD1, SUV39H2, SWT1, SYCP1, SYCP3, SYDE2, SYK, SYN1, SYNC, SYNGR4, SYNJ2, SYPL1,
SYS1-DBNDD2, SYT17, SZRD1, SZT2, TAAR6, TAAR8, TADA1, TAF11, TAF12, TAF13, TAF2, TAF3, TAF5L, TAF7, TANGO6, TAOK2, TARBP1, TAS1R3, TASOR, TASOR2, TATDN3, TBC1D10B, TBC1D15, TBC1D22A, TBC1D30,
TBC1D31, TBC1D32, TBC1D4, TBCE, TBCEL, TBP, TBX19, TBX20, TBX6, TBXT, TCAIM, TCEA1, TCEANC2, TCF12, TCF25, TCF7L1, TCL1B, TCN2, TCP11L1, TCTN2, TDP1, TDP2, TEAD2, TECPR1, TEKT1,
TEKT3, TEN1, TENT4B, TENT5C, TEP1, TERB1, TESK2, TEX10, TEX11, TEX14, TEX38, TEX55, TFB1M, TFCP2, TFDP2, TFIP11, TFRC, TGDS, TGFB2, TGFBR2, TGFBRAP1, TGS1, THADA, THAP11, THAP5,
THBS4, THEM4, THEM6, THOC1, THOC2, THSD7A, THSD7B, THUMPD2, TIA1, TIFA, TIGD1, TIGD6, TIGD7, TIMM9, TIMMDC1, TIPIN, TLCD4-RWDD3, TLNRD1, TM2D3, TM4SF19, TM4SF5, TMA7, TMBIM6, TMC7, TMCC2,
TMCO1, TMED1, TMED5, TMEM101, TMEM106B, TMEM106C, TMEM107, TMEM114, TMEM117, TMEM126B, TMEM128, TMEM135, TMEM141, TMEM14A, TMEM14C, TMEM150C, TMEM165, TMEM168, TMEM169, TMEM179B, TMEM182, TMEM184C, TMEM186, TMEM203, TMEM217,
TMEM222, TMEM230, TMEM232, TMEM234, TMEM242, TMEM245, TMEM248, TMEM256, TMEM256-PLSCR3, TMEM258, TMEM265, TMEM266, TMEM267, TMEM273, TMEM39A, TMEM41A, TMEM42, TMEM59, TMEM62, TMEM63A, TMEM64, TMEM65, TMEM69, TMEM87B, TMEM9,
TMEM97, TMEM98, TMEM9B, TMOD3, TMOD4, TMPRSS3, TMSB15A, TMSB15B, TMTC3, TNC, TNFAIP1, TNFAIP8, TNFRSF10B, TNFRSF21, TNRC6C, TOB2, TOGARAM2, TOMM20, TOMM22, TOMM34, TOMM5, TOMM7, TOP1, TOP2A, TOP3B,
TOPAZ1, TOR1A, TP53, TP53BP2, TP53INP1, TPGS2, TPH2, TPMT, TPRN, TPST1, TRAF1, TRAF3, TRAK2, TRAPPC12, TRAPPC13, TRAPPC6A, TREH, TRIAP1, TRIM2, TRIM25, TRIM33, TRIM37, TRIM4, TRIM41, TRIM52,
TRIM61, TRIM66, TRIM7, TRIO, TRIP4, TRIT1, TRMO, TRMT10C, TRMT13, TRMT1L, TRMT5, TRMT6, TRMT61B, TRNAU1AP, TRPC1, TRPC4AP, TRPV1, TSEN15, TSGA10, TSHR, TSHZ2, TSLIG1, TSLIG3A, TSLIG3B, TSLIG3C,
TSN, TSNAX, TSNAX-DISC1, TSNAXIP1, TSPAN10, TSPAN13, TSPAN19, TSPO, TSPYL1, TSPYL2, TSPYL6, TTBK2, TTC13, TTC23, TTC31, TTC32, TTC33, TTC4, TTC7A, TTC9, TTC9C, TTF2, TTL, TTLL1, TTLL13,
TTLL4, TTLL6, TTLL9, TTPAL, TUB, TUBA1B, TUBA1C, TUBD1, TUBE1, TUBG1, TUBG2, TUFT1, TULP3, TUT4, TWNK, TWSG1, TXLNB, TXN, TXNDC12, TXNDC16, TXNIP, TXNL4A, TYK2, TYSND1, TZMP1,
U2SURP, UBAC2, UBAP2, UBE2A, UBE2C, UBE2D3, UBE2E2, UBE2G2, UBE2J1, UBE2N, UBE2O, UBE2Q2, UBE2QL1, UBE2S, UBE2U, UBE2Z, UBE3B, UBE3D, UBE4A, UBFD1, UBL5, UBL7, UBQLN1, UBQLN4, UBR4,
UBXN1, UBXN2A, UBXN4, UBXN6, UCHL3, UEVLD, UFD1, UFM1, UFSP2, UGCG, UGGT1, UGGT2, UGP2, UGT8, UIMC1, ULBP2, ULK2, ULK3, UMPS, UNC50, UNC93A, UPF3A, UPP2, UPRT, UQCC4,
UQCRH, UQCRQ, URB2, URI1, UROS, USP1, USP16, USP21, USP24, USP30, USP37, USP4, USP40, USP42, USP48, USP49, USP51, USP53, USP9X, USPL1, UTP15, UTP18, UTP20, UTP3, UVRAG,
VAC14, VAMP4, VAMP8, VANGL2, VASH1, VAV2, VCF2, VCPIP1, VDAC3, VEZF1, VGLL3, VIPAS39, VMA12, VMAC, VPS13C, VPS25, VPS26C, VPS29, VPS33A, VPS35, VPS35L, VPS36, VPS39, VPS45, VPS8,
VSIG10, VSNL1, VTA1, VTI1A, VTI1B, VWA3B, VWA8, VWDE, WARS2, WASF2, WASL, WBP1, WBP2NL, WBP4, WDFY1, WDFY3, WDHD1, WDR12, WDR20, WDR27, WDR3, WDR33, WDR35, WDR37, WDR4,
WDR43, WDR47, WDR48, WDR53, WDR55, WDR5B, WDR73, WDR75, WDR89, WDR93, WDTC1, WEE1, WFDC3, WHAMM, WIF1, WNT2B, WRNIP1, XKR9, XPA, XPNPEP3, XPO5, XPO7, XPOT, XRCC4, XRCC6,
XRN1, XRN2, XRRA1, XTBD1, XYLT2, YAE1, YBEY, YEATS4, YIPF4, YIPF5, YOD1, YPEL1, YTHDC2, YTHDF3, YWHAQ, ZBED11, ZBED4, ZBED8L, ZBTB1, ZBTB17, ZBTB18, ZBTB20, ZBTB21, ZBTB26, ZBTB3,
ZBTB33, ZBTB35, ZBTB37, ZBTB40, ZBTB41, ZBTB49, ZBTB8B, ZC2HC1A, ZC3H10, ZC3H11D, ZC3H6, ZC3H7A, ZC3H8, ZC4H2, ZCCHC10, ZCCHC13, ZCCHC17, ZCCHC4, ZCCHC8, ZCCHC9, ZCRB1, ZCWPW2, ZDHHC14, ZDHHC16, ZDHHC18,
ZDHHC6, ZEB1, ZFAND4, ZFAND6, ZFP1, ZFP2, ZFP28, ZFP30, ZFP37, ZFP62, ZFP90, ZFPM2, ZFYVE1, ZFYVE27, ZIK1, ZKSCAN3, ZKSCAN8, ZMAT5, ZMPSTE24, ZMYND12, ZNF10, ZNF121, ZNF14, ZNF146, ZNF181,
ZNF182, ZNF189, ZNF2, ZNF214, ZNF221, ZNF224, ZNF227, ZNF234, ZNF239, ZNF25, ZNF251, ZNF26, ZNF260, ZNF264, ZNF266, ZNF268, ZNF280C, ZNF284, ZNF30, ZNF302, ZNF304, ZNF317, ZNF32, ZNF326, ZNF33A,
ZNF33B, ZNF341, ZNF345, ZNF346, ZNF354A, ZNF354B, ZNF367, ZNF383, ZNF398, ZNF404, ZNF410, ZNF419, ZNF425, ZNF432, ZNF433, ZNF438, ZNF440, ZNF449, ZNF460, ZNF461, ZNF485, ZNF487, ZNF488, ZNF491, ZNF497,
ZNF501, ZNF512, ZNF514, ZNF527, ZNF529, ZNF543, ZNF548, ZNF550, ZNF551, ZNF556, ZNF560, ZNF561, ZNF562, ZNF565, ZNF567, ZNF568, ZNF569, ZNF571, ZNF576, ZNF582, ZNF584, ZNF585B, ZNF587B, ZNF589, ZNF592,
ZNF594, ZNF599, ZNF605, ZNF609, ZNF620, ZNF621, ZNF644, ZNF646, ZNF649, ZNF654, ZNF655, ZNF678, ZNF684, ZNF689, ZNF691, ZNF697, ZNF721, ZNF736, ZNF74, ZNF740, ZNF75A, ZNF75D, ZNF771, ZNF773, ZNF774,
ZNF780A, ZNF780B, ZNF781, ZNF782, ZNF790, ZNF791, ZNF792, ZNF8, ZNF81, ZNF821, ZNF829, ZNF84, ZNF841, ZNF850, ZNF860, ZNF891, ZNHIT6, ZSCAN12, ZSCAN22, ZSCAN29, ZSCAN30, ZSCAN32, ZSWIM3, ZSWIM7, ZW10,
ZZEF1, ZZZ3
